anterior-posterior polarized neuromast
Danio rerio, Alliance of Genome Resources curated wild-type expression

Neuromast where the paired hair cells are polarized along the anterior-posterior body axis.

Identifier: ZFA:0005917
Parent terms: is a neuromast
Child terms with annotated genes: anterior-posterior polarized posterior lateral line neuromast (5)
Aspect: zebrafish anatomy

Genes expressed here (1):
- vangl1 (VANGL planar cell polarity protein 1): (Pharyngula:Prim-15, RNA in situ) PMID:31488837

Further genes annotated to more specific terms (5):
- scrib (scribble planar cell polarity protein)
- vangl2 (VANGL planar cell polarity protein 2)
- gpc4 (glypican 4)
- fzd7b (frizzled class receptor 7b)
- wnt11 (wingless-type MMTV integration site family, member 11)
